Organism: Homo sapiens
Source: Probes & Drugs

Targets (5):
- FTL (ferritin light chain): biochemical pActivity 4.7
- KMT2A (lysine methyltransferase 2A): biochemical pActivity 4.55
- MEN1 (menin 1): biochemical pActivity 4.55
- RORC (RAR related orphan receptor C): biochemical pActivity 4.45
- RXFP1 (relaxin family peptide receptor 1): biochemical pActivity 4.85

Compound: PD243733
